Organism: Mus musculus
Source: miEAA, NPInter mature

microRNAs (11):
- mmu-miR-6394
- mmu-miR-670-3p
- mmu-miR-125a-3p
- mmu-miR-770-3p
- mmu-miR-6367
- mmu-miR-879-3p
- mmu-miR-1898
- mmu-miR-351-5p
- mmu-miR-125b-2-3p
- mmu-miR-302c-3p
- mmu-miR-343

microRNA set: 6030458C11Rik
